GOCC_PROTEIN_PHOSPHATASE_TYPE_1_COMPLEX
Mus musculus, MSigDB 2026.2.Mm, GO cellular component

protein phosphatase type 1 complex

Exact source: GO:0000164

Members (22):
Hras, Kras, Mras, Nck1, Ppp1ca, Ppp1cb, Ppp1cc, Ppp1r10, Ppp1r12a, Ppp1r15a, Ppp1r15b, Ppp1r3a, Ppp1r3b, Ppp1r3c, Ppp1r3d, Ppp1r3e, Ppp1r3f, Ppp1r3g, Prr3, Shoc2, Tox4, Wdr82
